Organism: Mus musculus
Source: Gene Ontology annotations
Aspect: molecular function
Evidence codes: IBA biological aspect of ancestor; IEA electronic annotation; IMP mutant phenotype; ISO sequence orthology; ISS sequence or structural similarity

Genes annotated directly (1):
- Slc35c1 (solute carrier family 35, member C1): enables, IMP (part of 'de novo' GDP-L-fucose biosynthetic process; occurs in Golgi membrane; has input GDP-beta-L-fucose(2-); has target start location cytosol; has target end location Golgi lumen) PMID:17276979; IMP (part of GDP-L-fucose salvage; occurs in Golgi membrane; has input GDP-beta-L-fucose(2-); has target start location cytosol; has target end location Golgi lumen) PMID:17276979; IMP (part of GDP-fucose import into Golgi lumen) PMID:18308723; ISS; 3 more

GO term: GDP-fucose transmembrane transporter activity
Enables the transfer of a GDP-fucose from one side of a membrane to the other. GDP-fucose is a substance composed of fucose in glycosidic linkage with guanosine diphosphate.
Identifier: GO:0005457
Parent terms: is a purine nucleotide-sugar transmembrane transporter activity
